Organism: Homo sapiens
Source: Gene Ontology annotations
Aspect: biological process
Evidence codes: IDA direct assay; IEA electronic annotation; IMP mutant phenotype; ISS sequence or structural similarity; NAS non-traceable author statement

Genes annotated directly (8):
- APP (amyloid beta precursor protein): involved in, IDA PMID:18568035; NAS PMID:19242475
- ADCY8 (adenylate cyclase 8): involved in, ISS
- CBLN1 (cerebellin 1 precursor): involved in, IMP PMID:27418511
- IQSEC2 (IQ motif and Sec7 domain ArfGEF 2): involved in, IEA
- STAU2 (staufen double-stranded RNA binding protein 2): involved in, IEA
- LILRB2 (leukocyte immunoglobulin like receptor B2): involved in, ISS (happens during cerebral cortex development; occurs in visual cortex; happens during juvenile stage) PMID:24052308
- GRID2 (glutamate ionotropic receptor delta type subunit 2): involved in, IMP PMID:27418511
- KCNB1 (potassium voltage-gated channel subfamily B member 1): involved in, ISS; IEA

Complexes and other annotated entities (6):
- Amyloid-beta protein 40 complex: involved in, IDA PMID:18568035
- Amyloid-beta protein 40 oligomeric complex: involved in, NAS PMID:19242475
- Amyloid-beta protein 40/42 complex: involved in, IDA (occurs in hippocampal formation) PMID:18568035; IDA PMID:18568035
- Amyloid-beta protein 40/42 oligomeric complex: involved in, NAS PMID:19242475
- Amyloid-beta protein 42 complex: involved in, IDA (occurs in hippocampal formation) PMID:18568035; IDA PMID:18568035
- Amyloid-beta protein 42 oligomeric complex: involved in, NAS PMID:19242475

GO term: positive regulation of long-term synaptic depression
Any process that activates or increases the frequency, rate or extent of long term synaptic depression.
Identifier: GO:1900454
Synonyms: positive regulation of long term synaptic depression; up regulation of long term synaptic depression; up-regulation of long term synaptic depression; upregulation of long term synaptic depression
Parent terms: is a positive regulation of biological process; is a regulation of long-term synaptic depression
Regulates: positively regulates long-term synaptic depression
